Organism: Danio rerio
Source: Gene Ontology annotations
Aspect: biological process
Evidence codes: ISS sequence or structural similarity

Genes annotated directly (1):
- piwil1 (piwi-like RNA-mediated gene silencing 1): involved in, ISS

Further genes annotated to more specific terms (14):
- cpeb2
- cpeb3
- cpeb4b
- mettl3 (methyltransferase like 3)
- cpeb4a
- rbm24a (RNA binding motif protein 24a)
- lin28ab (lin-28 RNA binding posttranscriptional regulator Ab)
- cnbpa (CCHC-type zinc finger, nucleic acid binding protein a)
- zgc:103482 (zgc:103482)
- cnbpb (CCHC-type zinc finger, nucleic acid binding protein b)
- cpeb1b
- dap (death associated protein)
- impact (impact RWD domain protein)
- dapl1b.1 (death associated protein like 1b, tendem duplicate 1)

GO term: regulation of cytoplasmic translation
Any process that modulates the frequency, rate or extent of cytoplasmic translation.
Identifier: GO:2000765
Parent terms: is a regulation of translation
Regulates: regulates cytoplasmic translation
Child terms with annotated genes: regulation of cytoplasmic translational initiation (2); regulation of cytoplasmic translation in response to stress (1); negative regulation of cytoplasmic translation (9); positive regulation of cytoplasmic translation (3)
